Gene set: NCI-H1770
Species: Homo sapiens
Database: Harmonizome dataset COSMIC Cell Line Gene CNV Profiles
Description: disease: neuroendocrine carc- cinoma; non-small cell lung cancer (lung primary) (Cell Line Ontology, CLO_0008017)
Set type: cell line
Association: gene-cell line associations by copy number variation of gene across cell lines
Measurement: copy number variation by microarray

High copy number (6):
- NBAS (NBAS subunit of NRZ tethering complex)
- DDX1 (DEAD-box helicase 1)
- MYCN (MYCN proto-oncogene, bHLH transcription factor)
- MYCNOS (MYCN opposite strand)
- CYRIA (CYFIP related Rac1 interactor A)
- SNORA40 (small nucleolar RNA, H/ACA box 40)

Low copy number (2):
- ZWINT (ZW10 interacting kinetochore protein)
- PRRG1 (proline rich and Gla domain 1)
